MP_KINKED_TAIL
Mus musculus, MSigDB 2026.2.Mm, Mammalian Phenotype Ontology

a sharp bend or zigzag in the tail

Exact source: MP:0000585

Members (116):
Acd Aebp1 Apaf1 Arhgap29 Atp1b1 Axin1 Axin2 Bmp2 Bmp7 Brca1 Brca2 Cask Cbs Ccn3 Cdx2 Celsr1 Chst14 Chsy1 Crkl Csf1r Ctnnb1 Cyld Cyp26a1 Cyp51 Dlg1
Dll3 Dmrt2 Dse Dst Dvl2 Eda Edar Edaradd Epha1 Epha2 Etl4 Fgf3 Fgf9 Fgfr3 Fn1 Fos Fzd7 Gen1 Grhl3 Hes7 Igf2bp1 Igf2r Jag2 Kntc1 Lfng
Lmx1a Lrp2 Lrp6 Mdfi Mesp2 Mfsd12 Mtf2 Mthfr Mycn Myo10 Mysm1 Ndc1 Nkx3-2 Nog Noto Npr3 Nrarp Nsdhl Pa2g4 Pax1 Pax3 Pgap3 Plvap Pofut1 Pole4
Prickle1 Psen1 Pstpip2 Ptch1 Pxdn Ror2 Rpl24 Rpl31 Rpl38 Rpl5 Rplp1 Rps12 Rps21 Rps7 Sall4 Sc5d Scrib Scube3 Sfn Sfrp2 Smurf2 Sox11 Sox9 Sp8 Spred1
Surf1 T Tbx1 Tbx6 Tfpi Tgif1 Thap11 Traf6 Trip13 Trp53 Twsg1 Usf2 Vangl2 Zbtb16 Zic2 Zic3
